# butyrate-acetoacetate CoA-transferase activity

Organism: Escherichia coli K-12
Source: Gene Ontology annotations
Aspect: molecular function
Evidence codes: EXP inferred from experiment; IEA electronic annotation

Catalysis of the reaction: acetoacetate + butanoyl-CoA = acetoacetyl-CoA + butanoate.

Genes annotated directly (2):
- atoA (acetyl-CoA:acetoacetyl-CoA transferase subunit beta): enables, EXP PMID:1103739; IEA
- atoD (acetyl-CoA:acetoacetyl-CoA transferase subunit alpha): enables, EXP PMID:1103739; IEA

Identifier: GO:0047371
Parent terms: is a CoA-transferase activity
